Organism: Homo sapiens
Source: Harmonizome dataset TISSUES Text-mining Tissue Protein Expression Evidence Scores
Set type: tissue
Association: protein-tissue associations from automated text-mining of biomedical literature
Measurement: association by text-mining

Genes (47):
- OXTR (oxytocin receptor)
- ORAI2 (ORAI calcium release-activated calcium modulator 2)
- DEPTOR (DEP domain containing MTOR interacting protein)
- PGR (progesterone receptor)
- RB1 (RB transcriptional corepressor 1)
- TERT (telomerase reverse transcriptase)
- PLCB2 (phospholipase C beta 2)
- GJA1 (gap junction protein alpha 1)
- MCL1 (MCL1 apoptosis regulator, BCL2 family member)
- HCAR2 (hydroxycarboxylic acid receptor 2)
- TRPC4 (transient receptor potential cation channel subfamily C member 4)
- HOXA10 (homeobox A10)
- ARRB2 (arrestin beta 2)
- RPTOR (regulatory associated protein of MTOR complex 1)
- ACKR5 (atypical chemokine receptor 5)
- GRK2 (G protein-coupled receptor kinase 2)
- MSLN (mesothelin)
- ORAI1 (ORAI calcium release-activated calcium modulator 1)
- CAV2 (caveolin 2)
- TRPC7 (transient receptor potential cation channel subfamily C member 7)
- PSEN2 (presenilin 2)
- ARRB1 (arrestin beta 1)
- STIM1 (stromal interaction molecule 1)
- SMAD2 (SMAD family member 2)
- GJC1 (gap junction protein gamma 1)
- SLPI (secretory leukocyte peptidase inhibitor)
- GRN (granulin precursor)
- TRPC3 (transient receptor potential cation channel subfamily C member 3)
- GNAQ (G protein subunit alpha q)
- EEF2 (eukaryotic translation elongation factor 2)
- PGRMC1 (progesterone receptor membrane component 1)
- TRPC6 (transient receptor potential cation channel subfamily C member 6)
- CSN3 (casein kappa)
- HPSE (heparanase)
- PTGS2 (prostaglandin-endoperoxide synthase 2)
- KCNMA1 (potassium calcium-activated channel subfamily M alpha 1)
- MYB (MYB proto-oncogene, transcription factor)
- RICTOR (RPTOR independent companion of MTOR complex 2)
- PLEK (pleckstrin)
- MSTN (myostatin)
- MYBL1 (MYB proto-oncogene like 1)
- MTOR (mechanistic target of rapamycin kinase)
- FST (follistatin)
- CBS (cystathionine beta-synthase)
- DLL1 (delta like canonical Notch ligand 1)
- XIAP (X-linked inhibitor of apoptosis)
- EGR1 (early growth response 1)

Gene set: myometrial cell line
